Lysosomal function and lipid metabolism
Homo sapiens, Harmonizome dataset CM4AI U2OS Cell Map Protein Localization Assemblies

Set type: biological term
Association: protein-biological term associations from integrated AP-MS interactions and IF imaging
Measurement: association by data aggregation

Genes (14):
- POF1B (POF1B actin binding protein)
- CST3 (cystatin C)
- DOK2 (docking protein 2)
- NAPRT (nicotinate phosphoribosyltransferase)
- GLUL (glutamate-ammonia ligase)
- ZG16B (zymogen granule protein 16B)
- CTSL (cathepsin L)
- CTSH (cathepsin H)
- CCDC90B (coiled-coil domain containing 90B)
- TFAP2D (transcription factor AP-2 delta)
- MAB21L4 (mab-21 like 4)
- SULT2B1 (sulfotransferase family 2B member 1)
- APOA1 (apolipoprotein A1)
- SCO2 (synthesis of cytochrome C oxidase 2)
